Gene list: Nuclear DNA-directed RNA polymerase complex
Species: Homo sapiens
Database: Harmonizome dataset COMPARTMENTS Text-mining Protein Localization Evidence Scores 2025
Description: A protein complex, located in the nucleus, that possesses DNA-directed RNA polymerase activity. (Gene Ontology, GO_0055029)
Link: http://amigo.geneontology.org/amigo/term/GO:0055029
Set type: cellular component
Association: protein-cellular component associations from automated text-mining of biomedical literature
Measurement: association by text-mining

Genes (1000):
GTF2B, POLI, TBP, POLR2A, CDK9, SUPT5H, CTR9, JAG2, TCEA1, TCEA2, TCEA3, CDC73, LEO1, RTF1, SUPT4H1, CDK7, CCNT1, UBTF, SUPT6H, H3-5, H3-4, H3-7, GTF2F1, POLR2C, RRN3,
GTF2F2, H2BC21, CTCF, FBL, CTDP1, POLR2D, BRD4, ERCC3, MYC, SETX, POLR2I, RNF20, SUPT16H, TAF1, POLR2B, POLR2G, SETD2, SSU72, SETD1A, CCNT2, H2AC19, RBM8A, H2AC20, SKIC8, CDK12,
POLR2E, CCNH, PCF11, TP53, KAT2B, GTF3C1, EP300, CDK8, H2AZ1, HEXIM1, CHD1, NELFE, EXOSC10, XRN2, AGO4, TAF2, KAT2A, POLR2H, ERCC6, UVSSA, AFF4, SMARCA4, POLR3D, DNAJC5, POLR2J,
GTF2E1, LARP7, POLR1H, POLR1G, POLR2F, NPM1, CCNK, CDK13, DICER1, CHIA, POLR2M, MEPCE, TAF4, PAF1, NRDC, DOT1L, POLR1E, ELL, HDAC1, BRCA1, BDP1, RPAP2, RPS5, ERCC2, TAF7,
CPSF3, TCOF1, ELL2, TOP1, ATM, MED26, GTF2A2, MLLT1, IWS1, POLR1F, POLR2K, SRSF1, H4C7, GTF2H1, SSRP1, POLR2L, TASP1, TAF6, SMARCA5, WDR82, GAPDH, LSM2, TAF11, BTAF1, TAF1A,
KMT2A, MED14, MED17, GTF2E2, DROSHA, GTF2H4, CCNC, POLR1D, SMARCA2, MTREX, XPA, TAF12, MLLT3, H2BC1, HDAC9, H2BW2, H2BC18, RAD21, H2BW1, SRSF2, H2BC9, H2BC17, H2BK1, RPL5, EZH2,
H2BC13, H2BC12L, H2BC14, H2BC3, H2BC15, H2BC26, H2BC11, PRKDC, TAF9, MED12, MNAT1, H2BC12, H2BC5, H2BC4, CSTF2, RPL11, CDK2, INTS11, MAF1, YY1, POLR3K, MED18, CDK19, KAT5, TP53BP1,
POU5F1, WDR5, GTF2H5, HDAC2, HEXIM2, HDAC3, MDM2, MED15, TAF5, AGO1, MED13, DHX9, LGALS4, SMARCA1, RAD51, H1-0, POLR3A, NELFB, MORF4L1, GTF2H3, PCNA, EHMT2, DNMT1, TAF3, CCNL2,
TBPL1, DR1, SUV39H1, HTATSF1, HNRNPC, AFF1, RECQL5, NOLC1, PAPOLG, NXF1, TAF1C, NANOG, TRIM28, CDK1, TAF10, SUB1, XRN1, ESR1, SNRNP70, MED6, PARP1, CFAP20, PSIP1, PAPOLB, DDX56,
GTF2H2, GTF3A, PYCR1, SLCO6A1, PAPOLA, XRCC6, SIRT7, SRCAP, SOX2, CPSF2, MED8, DIS3, SIRT2, BRD2, HDAC8, AGO2, CTCFL, RNF40, POLR3C, TTF1, DDB1, SIRT1, U2AF2, RAD52, RNF2,
CSTF1, CXCL1, TAF8, BRCA2, ELOA, ELOA2, RPRD1B, INTS9, TAF1B, KDM1A, DDB2, PIWIL1, H2AX, ERCC1, PIWIL4, HNMT, RPRD1A, MED7, FOS, MED23, POLR3F, TBPL2, RBBP5, CCND1, CHEK1,
GTF2A1, CPSF1, TRRAP, XPO1, INTS6, CTNNB1, TOP2A, DNAH8, NOP56, INTS1, MED22, CENPA, GPN1, HNRNPDL, TAF13, CSTF3, ASH2L, MTOR, THOC2, NOP58, HSPA4, E2F1, CREBBP, SMC3, ELOF1,
INTS3, CHEK2, DKC1, RAD50, NCBP2, NCOR1, PABPN1, PCLAF, XRCC5, INTS4, MED11, SERPINA2, COIL, FUS, MYCN, PHGDH, DGCR8, HOXA9, POLR3G, NONO, SUZ12, CBX5, RAD23B, DDX5, CPSF6,
MED29, CHD4, CDPF1, PABPC1, SFPQ, MDC1, CDK4, DNMT3A, METTL3, GPN3, MED19, CBX3, ERCC8, SYMPK, RUVBL1, CENPB, TCERG1, NIPBL, MYB, BAZ1B, BRD3, ZCCHC7, BARD1, BANF1, PEX6,
RBBP8, CPSF4, DNMT3B, GATA1, TENT4A, JUN, MED31, SCAF8, CCNA2, AKT1, NCBP1, SMARCC1, PDCD11, PPP1R10, CARM1, ALYREF, CDK6, TOP1MT, HNRNPU, DDX39B, SETDB1, CLCF1, RUVBL2, CHD7, SIRT6,
ZNF143, HNRNPA1, CDKN2A, MED9, MED21, BAZ2A, BABAM2, CCNA1, RNF168, EXOSC9, SNW1, KMT2C, INTS13, EIF4E, MCL1, KLF4, RUNX1, TRIM24, GPN2, PRMT5, EWSR1, CREB1, POLR3E, CD4, STUB1,
XAB2, INTS14, XRCC4, PRMT1, WDR33, SIN3A, KDM4A, POLR1B, MED20, MED4, HSP90AA1, PGK1, MYOD1, MED16, LOC102723407, SETD5, INTS8, MED27, RNF8, KDM6A, YEATS4, KHDRBS1, HSP90AB1, DRAP1, HCFC1,
WRN, ETS1, TAF1D, SRRT, TCHP, HNRNPK, USP7, FOXA1, FBF1, UPF1, RPL3, HEATR1, BYSL, PTEN, SUMO1, PAICS, PHAX, ISYNA1, MED10, URI1, CUL4A, PIK3CA, H1-2, ATRX, CNOT4,
NOL11, NFKB1, SETD1B, TDRD3, CTDSP1, EXOSC3, WDR12, EXO1, HNRNPL, FEN1, PTER, UTP4, YTHDC1, INTS5, BOP1, CNOT1, TNF, STAT3, SHPRH, NOP53, SRSF3, ZNF569, PXDN, RRP9, UBE2A,
PXDNL, PIK3CG, NMD3, CLSTN1, SPI1, LMNB1, MDFIC, UBE2I, PIK3CB, SNAPC1, NUDT21, FANCD2, STN1, SMARCB1, NSD2, PHF5A, RBM7, DHX15, XRCC1, THOC1, RELA, RPS14, JARID2, SCAF4, RPS19,
TET1, TOP2B, RBPJ, KDM5A, MEN1, RBMX, POLR3B, NUP98, ENY2, TAL1, BRDT, DAND5, EGR1, TDP1, TOPBP1, WDR43, BCL2, POTEF, ELAVL1, MYBBP1A, MEIS1, NSD1, SDHC, RPRD2, CTDSPL2,
TAF7L, EIF4A3, MLLT10, HMGN1, HIF1A, EP400, SMC1A, SNU13, XPO5, IFNB1, RNPS1, SNAPC3, MECP2, NEDD4L, ADH1A, CNOT2, COMMD3-BMI1, TGFB1, KDM5B, ESRRB, RPAP3, DDX17, RPF2, ZCCHC8, RPS6,
PIF1, ZNF763, TERF1, CDC14A, TERT, INTS12, ZNF629, PCIF1, CHD8, ZNF44, ZNF501, SMC5, ZNF436, NUCB1, PTBP1, NHP2, KAT6A, TBL1X, STAT1, HNRNPA2B1, RING1, JMJD6, EIF4G1, GADD45A, FBXW7,
EGFR, RCOR1, RRP8, ABL1, RPAP1, METTL14, RBBP6, TMC6, NOB1, PRPF40A, SNRPA, ELP3, NR3C1, EGF, PPEF1, KDM2B, BPTF, CNOT3, H1-3, KDM6B, ADAR, MED30, RCL1, AURKB, MED24,
NAT10, MDN1, NOL6, UTP20, RIGI, CBX1, CETN2, RPS6KB1, LRIG1, ZFC3H1, CASP3, XPC, NOP2, RPL26, U2AF1, SGF29, RRP7A, AGO3, DCP2, MED13L, YBX1, CCNB1, IRF3, POLR3GL, CPSF7,
THOC3, INO80C, IGF2, ELL3, UTP18, DDX23, NOP10, ASF1A, CDC6, SRSF10, ZBED1, EEF1A1, INTS10, APEX1, KMT2E, KLF1, OGG1, RAD9A, WDHD1, GTF2I, DDX1, CHD3, TFPI, CNOT9, IL6,
TENT4B, SAP30, BAZ1A, SLBP, GLYATL1, CDKN1B, ARID1A, APOBEC3G, ERBB2, RAD18, AICDA, ZPR1, CEBPA, THRAP3, TOP3B, NSD3, EED, ZUP1, INS, EIF4A1, LGALS7B, NCOA3, IFNG, NEDD4, NRDE2,
FOXO3, RIOK2, PES1, GNL3, KMT5C, AFF2, RPS26, ERCC4, WDR75, RNASE7, CCNL1, SENP3, RO60, ATXN7, SLC7A6OS, CTDSP2, POLRMT, EIF4A2, TRIM21, RBX1, BMS1, RPS20, CUL3, SAMHD1, RBBP4,
YTHDF2, MUS81, H1-4, PLK1, SRF, BBOX1, PARN, RRP12, PHF6, USP22, ZNF326, HOXA7, DNA2, FOXO1, WAPL, DPY30, PHF3, KDM2A, EIF2AK2, DDX3X, FTO, STON1-GTF2A1L, AATF, BCL2L1, TARDBP,
UTP14A, NAB2, GREB1, ZC3H4, PNKP, GSK3B, HNRNPH1, EHMT1, ANXA5, PHF8, RB1, SLC6A4, MBNL1, RPS24, CHD6, CTBP1, FCF1, WEE1, ALKBH5, GTF3C5, CNOT6, BCL11B, HIRA, MAPK3, IFIH1,
ZNF609, FOXM1, HPRT1, CMTR1, PEX12, HJURP, AMN, CDT1, SMARCE1, RECQL, USF1, ASH1L, PRMT6, PPM1G, DHFR, RRM1, CDK11B, AQR, SMN2, RPS3, SF3B1, SMN1, SETD7, MATR3, KDELR2,
DIDO1, SKIC2, CCL1, FOSL1, WTAP, MED12L, KAT7, RPL13A, SRSF7, ILF3, SMARCC2, CD8A, CDK10, ATRIP, LTV1, ZMYND8, SAFB, NFYA, THOC5, NF1, PPP1R8, SRC, C1D, RNPC3, CUL5,
DIS3L2, DXO, PAXIP1, HDGFL2, LMNB2, INTS2, PCGF1, RPS10, RUNX2, TDG, NELFCD, GATA4, DUSP11, PNO1, PSTPIP1, FMR1, FANCI, DHX16, RTEL1, DMAP1, ADCY10, SART3, MYOG, PPP1CA, ETS2,
POLL, DAXX, TET2, UBE2K, TRIM33, LEF1, RSF1, SBDS, ESCO1, GGH, CLEC14A, USP28, MAZ, GATA2, ASF1B, CPEB1, TSR1, KDM4C, YTHDF3, SUPT20H, CDC45, EMG1, POLR1A, UHRF1, KDM5C,
RPLP0, H1-10, PIH1D1, ASCC3, SLC1A5, PIAS1, IFNA1, CDK5, PSPC1, TTF2, RNASEH1, CDC27, GATA3, RPS9, BMAL1, IKZF1, CDK3, TSR2, NOP14, IL2, HNRNPM, HUWE1, VCP, NOL9, RBM15,
GRWD1, USF2, RRS1, TAF9B, LARP1, RPL30, ATXN7L3, UBE2B, TADA3, FIP1L1, YEATS2, RPA3, PAX5, TUT1, SMARCAD1, MPHOSPH10, GNL2, SEC14L3, FBP1, DDX39A, EIF6, SIRT4, POLR3H, EXOSC8, PWP2,
NSA2, MAPK1, MXI1, MYCL, EFTUD2, PBRM1, PEX2, MPHOSPH8, RPS25, JUND, UTP15, SNRPC, REST, CENPC, BNC1, BRF1, DNMT3L, FZR1, KMT5A, MCM5, CLOCK, SSB, CALM3, INTS7, EIF4G2,
STAT5A, SNAI1, IRF4, HNRNPH2, ACIN1, IRF1, FANCM, VIRMA, UNG, RARA, DDX47, BRIP1, IL1B, CAMKMT, SKP1, KDM3A, CUL4B, STAT5B, HDAC4, KDM4B, CD44, RPL22, CDC5L, EXOSC4, SOX9,
RBBP7, IGF2BP1, PPARG, IFIT1, YTHDF1, CDC7, TBX3, THOC6, NOTCH1, PML, NFKBIA, NUP153, RYBP, SMAD3, LMNA, CCNE1, TASOR, ELOB, LSG1, PWP1, XIAP, CTDSPL, MAU2, TBL3, PRDM14,
NEIL1, CUL1, ERCC5, KAT8, KMT2D, CENPS-CORT, RRM2, TARBP2, MMS19, GOLPH3, ARSK, NXT1, PDS5A, LIF, ACTL6A, BCL2L11, MAP2K1, UXT, MBNL2, SRSF6, PCGF2, PGR, HNRNPD, SMG1, RPL29
